Organism: Canis lupus familiaris
Source: Gene Ontology annotations
Aspect: biological process
Evidence codes: IEA electronic annotation

Genes annotated directly (1):
- NOTCH1 (notch receptor 1): involved in, IEA

GO term: cardiac vascular smooth muscle cell development
The process whose specific outcome is the progression of a cardiac vascular smooth muscle cell over time, from its formation to the mature state.
Identifier: GO:0060948
Synonyms: heart vascular smooth muscle cell development
Parent terms: is a cardiac cell development; is a vascular associated smooth muscle cell development; part of cardiac vascular smooth muscle cell differentiation
